# FCER1A

Organism: Homo sapiens
Source: Harmonizome dataset Pathway Commons Protein-Protein Interactions
Set type: interacting protein
Association: protein-protein associations from low-throughput or high-throughput protein-protein interaction data
Measurement: association by data aggregation

Fc fragment of IgE, high affinity I, receptor for; alpha polypeptide. The immunoglobulin epsilon receptor (IgE receptor) is the initiator of the allergic response. When two or more high-affinity IgE receptors are brought together by allergen-bound IgE molecules, mediators such as histamine that are responsible for allergy symptoms are released. This receptor is comprised of an alpha subunit, a beta subunit, and two gamma subunits. The protein encoded by this gene represents the alpha subunit. [provided by RefSeq, Aug 2011] (NCBI Entrez Gene Database, 2205)

Genes (38):
- LAT2 (linker for activation of T cells family member 2)
- CBLB (Cbl proto-oncogene B)
- FER (FER tyrosine kinase)
- PIK3R1 (phosphoinositide-3-kinase regulatory subunit 1)
- VAV1 (vav guanine nucleotide exchange factor 1)
- PTPN6 (protein tyrosine phosphatase non-receptor type 6)
- PLD2 (phospholipase D2)
- GAB2 (GRB2 associated binding protein 2)
- CBL (Cbl proto-oncogene)
- IGHE (immunoglobulin heavy constant epsilon)
- FCER1G (Fc epsilon receptor Ig)
- SOS1 (SOS Ras/Rac guanine nucleotide exchange factor 1)
- SYK (spleen associated tyrosine kinase)
- LAT (linker for activation of T cells)
- NFATC2 (nuclear factor of activated T cells 2)
- MS4A2 (membrane spanning 4-domains A2)
- PTK2 (protein tyrosine kinase 2)
- RAF1 (Raf-1 proto-oncogene, serine/threonine kinase)
- PDHB (pyruvate dehydrogenase E1 subunit beta)
- JUN (Jun proto-oncogene, AP-1 transcription factor subunit)
- PLCB3 (phospholipase C beta 3)
- GRB2 (growth factor receptor bound protein 2)
- PLA2G4A (phospholipase A2 group IVA)
- PLCB1 (phospholipase C beta 1)
- SHC1 (SHC adaptor protein 1)
- HCLS1 (hematopoietic cell-specific Lyn substrate 1)
- SPHK1 (sphingosine kinase 1)
- FOS (Fos proto-oncogene, AP-1 transcription factor subunit)
- PTPN11 (protein tyrosine phosphatase non-receptor type 11)
- LCP2 (lymphocyte cytosolic protein 2)
- BTK (Bruton tyrosine kinase)
- PLCG1 (phospholipase C gamma 1)
- KLRG1 (killer cell lectin like receptor G1)
- PIK3CA (phosphatidylinositol-4,5-bisphosphate 3-kinase catalytic subunit alpha)
- ITIH2 (inter-alpha-trypsin inhibitor heavy chain 2)
- PLCB2 (phospholipase C beta 2)
- ITK (IL2 inducible T cell kinase)
- PLCG2 (phospholipase C gamma 2)

Link: http://www.ncbi.nlm.nih.gov/gene/2205
